Therapeutic Target Database, clinical trial target

Drugs by highest clinical status
Phase 1: CB-5083 (inhibitor); CB-5339

Function: Involved in the formation of the transitional endoplasmic reticulum (tER). The transfer of membranes from the endoplasmic reticulum to the Golgi apparatus occurs via 50-70 nm transition vesicles which derive from part-rough, part-smooth transitional elements of the endoplasmic reticulum (tER). Vesicle budding from the tER is an ATP-dependent process. The ternary complex containing UFD1, VCP and NPLOC4 binds ubiquitinated proteins and is necessary for the export of misfolded proteins from the ER to the cytoplasm, where they are degraded by the proteasome. The NPLOC4-UFD1-VCP complex regulates spindle disassembly at the end of mitosis and is necessary for the formation of a closed nuclear envelope. Regulates E3 ubiquitin-protein ligase activity of RNF19A. Component of the VCP/p97-AMFR/gp78 complex that participates in the final step of the sterol-mediated ubiquitination and endoplasmic reticulum-associated degradation (ERAD) of HMGCR. Involved in endoplasmic reticulum stress-induced pre-emptive quality control, a mechanism that selectively attenuates the translocation of newly synthesized proteins into the endoplasmic reticulum and reroutes them to the cytosol for proteasomal degradation. Plays a role in the regulation of stress granules (SGs) clearance process upon arsenite-induced response. Also involved in DNA damage response: recruited to double-strand breaks (DSBs) sites in a RNF8- and RNF168-dependent manner and promotes the recruitment of TP53BP1 at DNA damage sites. Recruited to stalled replication forks by SPRTN: may act by mediating extraction of DNA polymerase eta (POLH) to prevent excessive translesion DNA synthesis and limit the incidence of mutations induced by DNA damage. Required for cytoplasmic retrotranslocation of stressed/damaged mitochondrial outer-membrane proteins and their subsequent proteasomal degradation. Essential for the maturation of ubiquitin-containing autophagosomes and the clearance of ubiquitinated protein by autophagy. Acts as a negative regulator of type I interferon production by interacting with DDX58/RIG-I: interaction takes place when DDX58/RIG-I is ubiquitinated via 'Lys-63'-linked ubiquitin on its CARD domains, leading to recruit RNF125 and promote ubiquitination and degradation of DDX58/RIG-I. May play a role in the ubiquitin-dependent sorting of membrane proteins to lysosomes where they undergo degradation. May more particularly play a role in caveolins sorting in cells. By controlling the steady-state expression of the IGF1R receptor, indirectly regulates the insulin-like growth factor receptor signaling pathway. Necessary for the fragmentation of Golgi stacks during mitosis and for their reassembly after mitosis.
EC number: EC 3.6.4.6
Class: Acid anhydride hydrolase
Synonyms: Valosin-containing protein; Transitional endoplasmic reticulum ATPase; TER ATPase; 15S Mg(2+)-ATPase p97 subunit
Gene: VCP
Target: Valosin-containing protein p97 (VCP)
